# larval segmental nerve sensory neuron

Organism: Drosophila melanogaster
Source: FlyBase phenotype annotations (phenotypic class, or the anatomical structure affected)

Larval sensory neuron that fasciculates with a segmental nerve. In abdominal segments 1-7, these are the sensory neurons located in the ventral and ventral' clusters (Campos-Ortega and Hartenstein, 1997; Singhania and Grueber, 2014).

Genes whose perturbation gives this phenotype (4):
- pnt (pointed): pnt<Δ88> PMID:12967983
- robo1 (roundabout 1): robo1<1> PMID:14651924; robo1<4> PMID:14651924
- spi (spitz): spi<1> PMID:12967983
- vn (vein): vn<L6> PMID:12967983

Further genes annotated to more specific terms (22):
- ab (abrupt)
- ena (enabled)
- PlexB (Plexin B)
- Sin1 (SAPK-interacting protein 1)
- insc (inscuteable)
- NetA (Netrin-A)
- run (runt)
- Iswi (Imitation SWI)
- Poxn (Pox neuro)
- Sema2a (Semaphorin 2a)
- Trim9 (Tripartite motif containing 9)
- sli (slit)
- gcm (glial cells missing)
- dap (dacapo)
- pdm3 (pou domain motif 3)
- cato (cousin of atonal)
- p120ctn (p120 catenin)
- stl (stall)
- Bgb (Big brother)
- hh (hedgehog)
- mora (morgana)
- rictor (rapamycin-insensitive companion of Tor)

Identifier: FBbt:00002038
Synonyms: posterior fascicle sensory neuron
Parent terms: is a embryonic/larval sensory neuron; is a larval PNS neuron; part of larval peripheral nervous system
Child terms with annotated genes: larval prothoracic lch3 neuron (1); vch neuron (2); v'es2 neuron (1); v'es3 neuron (1); larval ventral multidendritic neuron vdaA (2); larval ventral multidendritic neuron vdaB (5); larval ventral multidendritic neuron vdaC (1); larval ventral multidendritic neuron vdaD (1); abdominal vesA neuron (1); abdominal vesB neuron (1); abdominal vesC neuron (1); abdominal v'esA neuron (1); abdominal v'esB neuron (1); larval abdominal ventral cluster group multidendritic neuron (9); lch1 neuron (6)
